Organism: Drosophila melanogaster
Source: FlyEnrichr library GO Biological Process 2018
Set type: genes annotated to a Gene Ontology biological process

Genes (21):
bnk, bond, CG30183, chic, cv-c, dah, Det, dia, lilli, nuf, nullo, pav, pbl, pnut, polo, sau, scra, Sry-alpha, sti, tsr, vib

Gene list: assembly of actomyosin apparatus involved in cytokinesis (GO:0000912)
